Bremia lactucae: curated Gene Ontology annotations
Source: UniProt-GOA
Evidence codes: EXP inferred from experiment

extracellular region (cellular component, GO:0005576)
- BLR40 (RxLR effector protein BLR40): located in, EXP PMID:30251420
- BLN06 (RxLR effector protein BLN06): located in, EXP PMID:30251420
- BLN04 (Secreted RxLR effector protein BLN04): located in, EXP PMID:31077456
- BLR08 (Secreted RxLR effector protein BLR08): located in, EXP PMID:31077456
- BLN03 (Secreted RxLR effector protein BLN03): located in, EXP PMID:31077456
- BLR05 (Secreted RxLR effector protein BLR05): located in, EXP PMID:31077456
- BLR09 (Secreted RxLR effector protein BLR08): located in, EXP PMID:31077456

host cell endoplasmic reticulum membrane (cellular component, GO:0044167)
- BLR05: located in, EXP PMID:31077456
- BLR09: located in, EXP PMID:31077456

host cell membrane (cellular component, GO:0033644)
- BLR08: located in, EXP PMID:31077456

host cell plasma membrane (cellular component, GO:0020002)
- BLR40: located in, EXP PMID:30251420
- BLN06: located in, EXP PMID:30251420
